Transcription factor: SAFB2 (scaffold attachment factor B2)
Species: Homo sapiens
Database: ChEA3 tissue library, lymphatic
Content: genes co-expressed with the factor in samples of this tissue

Co-expressed genes (300):
ACIN1, KMT2B, SH2B1, FNBP4, ANKRD11, ZC3H18, RNF220, ERCC5, CNOT3, INO80E, DDX51, NFKB2, ARHGEF1, PRPF3, GOLGA2P5, SNRNP70, AHSA2P, MLLT6, JADE2, RASAL3, STK17A, FBRSL1, AKAP8, MAPK8IP3, STAT6,
FBRS, IRF3, KLHDC4, ANKHD1, CDK11A, SART1, ZNF783, MARCHF9, FCHSD1, AKAP17A, ZC3H12D, HPS4, ZNF580, ATP13A1, RBM6, EEIG1, PRKD2, PLEKHG2, GRIPAP1, MTERF4, RAB11FIP4, FCMR, POU6F1, CDK11B, BICRA,
RP4-816N1.8, GGA3, INO80B, GSDMB, PPP1R3E, SECISBP2, LRCH4, SLC2A11, JMJD7-PLA2G4B, CYTH1, LAX1, SETD1A, ZRSR2, PLXNA3, WIPF1, GIGYF1, RP11-797H7.1, EHBP1L1, ZNF777, TRAPPC14, MAP3K14, PAN2, PABPN1, SFI1, CCDC88B,
IFNLR1, SYMPK, TNK2, NOM1, RNF44, NSUN5P1, PIANP, MAP3K10, FAM229A, IKBKB, ETS1, CARMIL2, PPP6R1, CSNK1G2, LENG8, DCAF15, PHF12, PACS1, CLASRP, MRNIP, SF1, RAPGEF1, PDCD7, ZBTB40, TRIM74,
FHIP2B, IL24, SFSWAP, TYSND1, NLRP1, SAFB, SIDT1, TRIM66, VAV1, RASGRP2, PHRF1, STX16-NPEPL1, MAP4K2, ZNF76, ANKK1, YTHDC1, CCDC88C, SIRT7, TUBGCP6, CELF1, RINL, CRTC2, ZNF274, LDB1, DOT1L,
PTPN23, CACTIN, LETMD1, TMEM86B, SRRT, FMNL1, PUS1, POLM, REXO1, HNRNPUL2, KDM4B, KDM2A, HCG4P11, BRD9, ZNF101, DNHD1, SLC12A9, MPHOSPH8, PPAN, FUS, ZBTB14, TRAF1, ASXL1, POU2F2, ARHGAP45,
AKAP8L, ZNF276, CAPS, IKZF3, AKT2, KAT8, HNRNPH1, CARD11, HDAC10, PHF1, CPSF7, STIMATE-MUSTN1, TATDN2, ADAT2, LUC7L, EVL, U2AF2, NLRC5, BICDL1, CSNK1D, OGA, TFAP4, FAM78A, PRR14, MSL3,
ZNF707, CLEC2D, MT-CO1, SMG9, FAM193B, QSOX2, ANKRD13A, MARK3, MEN1, STX16, SIN3B, MEF2D, SRRM2, EP400P1, NFATC2IP, GUCA1B, SMAP2, PITPNM1, RILPL2, RNF31, FBXO44, PPP4R3A, UBQLNL, LEMD2, STAT5A,
OGT, IFFO1, ARHGAP25, PHF10, ANO9, PRCD, KCNAB3, CBX7, TSC22D4, TAFAZZIN, BRD4, MRPS25, ANKRD13D, FRA10AC1, BTN3A1, TGFB1, KHNYN, TAF4, FLYWCH1, TMC8, UBAP1L, ZNF740, PPP6R2, DNM2, POGZ,
INPP5E, TRIM11, SAP25, DENND4B, SP140, SYNGAP1, ZNF775, CLK2, PNMA3, NCOA5, LPAR5, MARF1, UBALD2, OFD1, ZNF513, ZNF865, TXLNG, NTN5, SYTL1, RXRB, LTO1, TRIM38, PARVG, BLK, AGER,
LBH, WDR91, PRPF38B, ZNF589, CNNM3, PELP1, UBP1, ZBTB25, TERF2, CRYBG1, TAF15, USF2, CHMP7, RSAD1, PLA2G4B, POFUT2, STRADA, UBE2G2, CC2D1B, SEPTIN9, SBF1, WDR59, MYO18A, KRI1, ABHD17A,
CAPRIN2, RBBP6, FIZ1, TMEM259, CHERP, DAZAP1, SNAPC4, ATP6V1G2, POLRMT, GTPBP6, MAP4K1, GGA2, LPAR2, KHDC4, TNRC6A, CDK13, PRSS53, POU2AF1, GPRASP1, IL11RA, DDX42, CD180, RSRC2, FCHSD2, CD37
